# DNDI1417827

Organism: Homo sapiens
Source: DGIdb

Targets (6):
- GMNN (geminin DNA replication inhibitor): DTC
- BAZ2B (bromodomain adjacent to zinc finger domain 2B): DTC
- EHMT2 (euchromatic histone lysine methyltransferase 2): DTC
- KDM4A (lysine demethylase 4A): DTC
- PLK1 (polo like kinase 1): DTC
- ALDH1A1 (aldehyde dehydrogenase 1 family member A1): DTC
